Organism: Mus musculus
Source: Gene Ontology annotations
Aspect: biological process
Evidence codes: IMP mutant phenotype; ISO sequence orthology

Genes annotated directly (3):
- Mtor (mechanistic target of rapamycin kinase): involved in, IMP PMID:29750810
- Oprl1 (opioid receptor-like 1): involved in, ISO
- Zfhx3 (zinc finger homeobox 3): involved in, IMP PMID:26232227

Further genes annotated to more specific terms (1):
- Lepr (leptin receptor)

GO term: regulation of locomotor rhythm
Any process that modulates the frequency, rate or extent of locomotor rhythm.
Identifier: GO:1904059
Parent terms: is a regulation of circadian rhythm; is a regulation of behavior
Regulates: regulates locomotor rhythm
Child terms with annotated genes: negative regulation of locomotor rhythm (1)
